Atelis syndrome 1
Homo sapiens, GenCC gene-disease validity submissions

Identifier: MONDO:0859575

Genes (1):
- SLF2 (SMC5/6 complex localization factor 2): moderate (autosomal recessive, Ambry Genetics); strong (autosomal recessive, PanelApp Australia) PMID:36333305; moderate (autosomal recessive, G2P) PMID:36333305
